chemical compound excretion: decreased (4-hydroxybenzaldehyde)
Saccharomyces cerevisiae S288C, Saccharomyces Genome Database phenotype annotations

Parent terms: is a chemical compound excretion: decreased

Genes whose perturbation gives this phenotype (1):
- ARO10 (phenylpyruvate decarboxylase ARO10): null, classical genetics PMID:32561586
